Organism: Homo sapiens
Source: Harmonizome dataset Reactome Pathways 2024
Set type: pathway
Association: protein-pathway associations from curated pathways
Measurement: association by literature curation

Genes (15):
SH2B1, SKP1, STAT5A, CUL1, STAT5B, JAK2, GHR, GH2, CSH1, PTPN11, GH1, BTRC, RBX1, PRLR, PRL

Set: Prolactin receptor signaling
Link: https://reactome.org/PathwayBrowser/#/R-HSA-1170546
